Abnormality of the face
Homo sapiens, DisGeNET, all sources

UMLS: C4025871
Class: Anatomical Abnormality

Score 0.3 or more (9):
- FDFT1 (farnesyl-diphosphate farnesyltransferase 1)
- MN1 (MN1 proto-oncogene, transcriptional regulator)
- UGP2 (UDP-glucose pyrophosphorylase 2)
- PUM1 (pumilio RNA binding family member 1)
- ZNF292 (zinc finger protein 292)
- BRD4 (bromodomain containing 4)
- TRAPPC4 (trafficking protein particle complex subunit 4)
- FHIP2A (FHF complex subunit HOOK interacting protein 2A)
- TET3 (tet methylcytosine dioxygenase 3)

Score 0.1 to 0.3 (21):
ATP7A, CAMK2A, CAMK2B, CAV1, CYP27A1, DDC, ELN, GH1, GLB1, PPARG, PTCH1, PTPN11, SOS1, FBLN5, POMT1, HDAC8, TRPV4, LMBR1, PALB2, FOXP2, PRRT2

Score below 0.1, mostly text-mined (1):
SF3B2
